GO term: development of animal secondary female sexual characteristics
Species: Homo sapiens
Database: Gene Ontology annotations
Description: The process whose specific outcome is the progression of the secondary female sexual characteristics over time, from their formation to the mature structures. In female mammals, examples include growth of axillary and pubic hair, breast development and menstrual periods. Their development occurs in response to sex hormone secretion.
Identifier: GO:0046543
Synonyms: development of secondary female sexual characteristics; development of secondary female sexual characteristics, sensu Metazoa
Parent terms: is a development of animal secondary sexual characteristics; part of female sex differentiation
Aspect: biological process
Evidence codes: ISS sequence or structural similarity

Genes annotated directly (1):
- IRF2BPL (interferon regulatory factor 2 binding protein like): involved in, ISS PMID:17627301
